Set: melanomas
Species: Homo sapiens
Database: Harmonizome dataset GeneRIF Biological Term Annotations
Description: A malignant neoplasm derived from cells that are capable of forming melanin, which may occur in the skin of any part of the body, in the eye, or, rarely, in the mucous membranes of the genitalia, anus, oral cavity, or other sites. It occurs mostly in adults and may originate de novo or from a pigmented nevus or malignant lentigo. Melanomas frequently metastasize widely, and the regional lymph nodes, liver, lungs, and brain are likely to be involved. The incidence of malignant skin melanomas is rising rapidly in all parts of the world. (Stedman, 25th ed; from Rook et al., Textbook of Dermatology, 4th ed, p2445). A malignant, usually aggressive tumor composed of atypical, neoplastic melanocytes. Most often, melanomas arise in the skin (cutaneous melanomas) and include the following histologic subtypes: superficial spreading melanoma, nodular melanoma, acral lentiginous melanoma, and lentigo maligna melanoma. Cutaneous melanomas may arise from acquired or congenital melanocytic or dysplastic nevi. Melanomas may also arise in other anatomic sites including the gastrointestinal system, eye, urinary tract, and reproductive system. Melanomas frequently metastasize to lymph nodes, liver, lungs, and brain. (Experimental Factor Ontology, EFO_0000756)
Set type: biological term
Association: gene-biological term associations from literature-supported statements describing functions of genes
Measurement: association by literature curation

Genes (199):
ABCB5 ABCG2 ADGRG1 AGER AKT1 ALK AMACR APC APP ASAP1 ATG5 AURKB AXL B4GALNT1 BAP1 BCL2 BCL2L11 BECN1 BIRC5 BIRC7 BMP7 BRAF BRMS1 BTRC CCN3
CCND1 CD274 CD34 CD40 CD44 CD82 CDC7 CDH2 CDH5 CDK4 CDK6 CDKN1A CDKN1B CDKN2A CDKN2B CEACAM1 CEACAM5 CENPF CHRM3 CRH CRYBG1 CTLA4 CTNNB1 CTNNBIP1 CTNND1
CTSD CTSK CTTN CXCL8 DCBLD2 DEK DIAPH1 DSG2 EGFR EIF1AX EPAS1 ERBB4 EZR FASN FGF2 GAB2 GHRHR GLI1 GNA11 GNAQ HGF HIF1A HLA-DRB1 HSP90AA1 ID1
IFI30 IGF1R IGFBP2 IL18 IL24 IL27 ING2 ITGAV ITGB3 KCNH2 KIF20A KIR2DS4 KIT KLK6 KLRK1 KRAS LOX MAGEA3 MAP1LC3C MAP2 MAPK1 MC1R MCM2 MCM4 MDM4
MERTK MET MGC16025 MGMT MIA MIR145 MIR205 MIR214 MIR375 MITF MKI67 MLANA MLH1 MME MMP9 MSH2 MTAP MTSS1 MYOD1 NCR1 NEDD4L NES NEU3 NEWENTRY NF1
NGFR NOG NOS1 NRAS NTRK1 P2RX7 PARP1 PAX3 PDGFRA PHLDA1 PIR PLXNB1 PNPT1 POMC POU3F2 PPARGC1A PRDM2 PREX2 PROM1 PTEN PTGS2 RAF1 RARB RASSF1 RB1
RBX1 RET ROR1 ROR2 RPS6KB1 RPSA S100A1 S100B S100P SAT2 SETDB1 SF3B1 SHH SKP2 SLC26A1 SMAD2 SMPD1 SNCA SOCS3 SOX10 SOX2 SOX9 SPANXA1 SUZ12 TACR1
TERT TFAP2A TFAP2C TFPI2 TIMP3 TLR3 TNFRSF11B TNFRSF1A TNFRSF4 TNFSF10 TP53 TRPM1 TSGA10 TUBB3 UBE2I VCAN VDR VEGFA VEGFC WEE1 WT1 XRCC5 ZBTB16 ZFP36
